Organism: Homo sapiens
Source: miEAA, miRWalk GO mature

microRNAs (4):
- hsa-miR-1260b
- hsa-miR-335-5p
- hsa-miR-34a-5p
- hsa-miR-425-5p

microRNA set: GO0045540 regulation of cholesterol biosynthetic process
